# mitochondrial DNA depletion syndrome 18

Organism: Homo sapiens
Source: Rat Genome Database disease ontology annotations
Evidence codes: IAGP association of genotype and phenotype

A mitochondrial DNA depletion syndrome characterized by early onset progressive weakness, atrophy of the distal limb muscles, and multiple mitochondrial oxidative phosphorylation deficiencies that has material basis in homozygous mutation in the SLC25A21 gene on chromosome 14q11.3.

Genes annotated directly (1):
- SLC25A21 (solute carrier family 25 member 21): IAGP from ClinVar; IAGP from OMIM; IAGP from ClinVar PMID:25741868; 1 more

Identifier: DOID:0070449
Synonyms: MTDPS18; SLC25A21-RELATED CONDITION
Parent terms: is a autosomal recessive disease; is a mitochondrial DNA depletion syndrome
